Organism: Homo sapiens
Source: Harmonizome dataset Allen Brain Atlas Prenatal Human Brain Tissue Gene Expression Profiles
Set type: tissue
Association: gene-tissue associations by differential expression of gene across tissues
Measurement: gene expression by microarray

High expression (1530):
FADD, APOM, PPT1, SPG7, GALNT16, PAXIP1, GNPDA1, USP39, LDHB, PDIA4, EMC4, RPN2, MFAP4, CSTF1, GPX3, CHRDL2, CSTB, GUCD1, PSRC1, MIR9-3HG, GPR137B, SCAMP2, CDON, TOB2, RAD54L2,
PSME1, CCN1, DHRSX, CCNO, GLYAT, IL13RA2, ERMAP, MPDU1, TRIP10, PCSK6, ACTN1, ARHGEF40, PSMB9, NCAN, TPRA1, AXL, RPA1, DNAJC1, SPCS2, FAS, LRCH3, H2AB1, CNPY3, VIM, IDH2,
DELE1, CNPY4, SYT11, SLC35F1, GPR108, CCS, LOXL1, XRCC1, P3H2, SDF4, RPL3P2, SELENOP, PNRC1, LMAN2, TMEM248, SFRP2, EGLN3, PIH1D1, USH1C, ALYREF, SMIM7, STON2, CNTFR, GFAP, MAST4,
HLA-C, ILK, TMEM98, EML3, TSEN34, APOBEC3D, ACTMAP, CRYAB, RANBP1, MPST, MED28, PHGDH, PCCB, PFKFB3, KRT7, IGF2BP3, FOLR1, PTBP1, TMEM218, AZIN2, CBR1, RRP8, GOLM1, LOC440311, REEP4,
NELFE, NKAIN3, SNRPD3, NINJ1, RHOA, ATPAF2, FNDC1, RFT1, MSTN, CCDC127, C8orf76, NOTCH1, TRIM21, FADS1, RNF114, E2F5, FZD8, THSD1, NBR2, INO80C, CRB2, DIPK1C, TIMP2, C6orf89, LSM2,
COG2, SNCAIP, EXT1, FGFBP3, RETSAT, GPC4, BST2, RARRES2, ADRB2, MEN1, DHTKD1, LIN54, CENPO, ECI2, NOP53, ATRAID, CHST10, UFSP2, RNA28S5, OPLAH, RMDN3, PRAP1, IMPDH2, TGIF1, DCP1B,
TRIM5, TAP1, RIPOR3, CACNG6, KDELR2, HLA-A, ZNF664, C22orf15, UBA7, EFEMP2, DCAF7, TMEM231, ID4, KXD1, ATP1A1-AS1, THYN1, SGPL1, SLC25A43, AEBP1, LGALS3BP, CA3, DDX47, SLC41A1, SCARA3, BOC,
POMT2, SNAPIN, GLT8D2, ZNF214, MKS1, XRCC6, DNAAF3, RFC2, TBC1D1, FLT3LG, MFAP2, CNN3, DSC3, IRF1, LOC389842, DPAGT1, HMGN2P46, FLNA, PDE6B, APOBEC3B, DDOST, POLDIP3, LRATD2, RCL1, CPT2,
RNF135, UCP2, COMT, TPP1, HSPA1B, FZD2, IGF2BP1, PACSIN3, FOLR3, TMBIM6, CDH23, CCDC47, P4HB, ASCC1, MRPS18A, IFT46, CDK4, PLCD1, SLC38A10, LRRC37BP1, ENO1, TAGLN2, PSAP, HOATZ, TEKT1,
H1-0, RFXANK, TCTN1, AGO1, MSN, IPO13, RAB9BP1, SOX3, TSPAN31, CAPG, GADD45A, PPIB, DMRT3, LTBP1, DTX3L, RGL2, DDX54, CMTM3, CDK2AP1, ZSCAN5A, PPP4C, CCL20, STOX1, TRIM31, GABARAP,
TXNDC12, JAGN1, ASAP3, WARS2, TEAD4, DDR1, HNRNPK, TTR, REPIN1, SIN3A, ECRG4, GTF3C2, ARSL, SPAG6, FKBP9, STOML2, MEPCE, HDAC1, SLC49A4, TM9SF1, ATG7, TNFRSF1A, NWD1, AKR7L, CLEC4D,
RBMX, CTDSP2, TTYH2, CLRN1, TRIM9, DAG1, CASP6, LRRC42, OR7E24, TWSG1, EVA1A, FAF2, ORAI3, P2RX4, SLC16A4, TNFRSF12A, HNRNPC, SHROOM3, RPLP0P2, TRA2B, MGME1, TMBIM1, MYO10, CCDC74B, TLR1,
CNMD, SUMF1, TRMO, CCDC74A, TRIP6, CEACAM22P, PSAT1, MOB3B, CCDC134, CTSZ, GYPC, GTF2I, LOC727803, ARSG, SLC44A2, USP36, RAB32, OAS3, RLBP1, GNPTG, LMNA, P3H4, SLC39A11, ATP6V0E1, HES1,
C1orf174, SRSF9, MAVS, FAM117A, CLU, TP53, PDLIM1, DNAJB1, PLCE1, TFAP2C, CLNS1A, AGPAT2, TSPAN12, NUBP1, SOX9, ZNF395, DAPK2, EEF1D, HADHB, CERS2, ZBED3, CLCA1, LITAF, C1orf56, CTSF,
MPV17, FABP5P3, DRC1, S1PR1, NAGA, CAPZB, RTCB, APOBEC3C, DNAI1, AKR7A2, ANKRD35, HVCN1, BBX, C1QL1, LOC100132831, RUFY1, JRK, CDO1, ELF1, SCARNA17, WDR49, BSG, CFAP144, SLC8B1, VANGL1,
USP28, CKB, FABP5, GEMIN4, DCPS, PGM2, MYOZ1, PSMB1, CDK5RAP3, NID1, IFT38, OGFOD3, FOXJ1, CLK2P1, INPPL1, MAGOH, N4BP2L1, LTA4H, FLII, ITGA2, TMX2, DNMBP, NUP37, CIB1, RELA,
NNMT, ELAVL1, SEMA5B, MTTP, GLI3, CD300LF, RPA2, UNG, AK2, NUDT5, SLC47A1, ZNF219, NLRX1, RNF26, PHF11, FICD, CTSH, THAP7, ITGB5, FES, FAM74A4, PDE9A, GSTM5, DNALI1, ISCA2,
MIR1915HG, GSDMD, NCSTN, RPS3, SWAP70, PDIA6, USP30, TCTN3, SAP30, KDM5D, S100A3, DNTTIP1, MUTYH, PARP14, PLIN2, HEXA, HMG20B, ARAF, FBXL7, SEC23B, CD99, PRKD2, EVC2, ANKHD1-EIF4EBP3, TST,
CASP3, ADGRA3, SLC43A3, NONO, PARP1, PLSCR1, RTF2, TLR6, CTNS, METTL25B, PRKCQ, RIT1, TTC23, JAM3, ROM1, OGFOD2, HERC6, CHMP4A, HLA-L, ORAI1, LAPTM4B, PIGU, SSRP1, PABIR1, PLP2,
NUP210, RBM23, RBBP4, PSMB8, LRRC43, GLB1L, OR7G1, LRP4, TMEM179B, LY6S-AS1, AJUBA, JMJD6, NEK6, IRF2, HLA-B, TTI2, SREBF1, SNX31, TGFB1I1, ODAD2, CFAP276, CFAP43, SRP68, SLC37A2, CHID1,
VSIG10, SLC2A5, MTHFD1, ABRAXAS1, SERPING1, CHCHD2, TNIP2, ARL6IP6, CDK2, ABHD14B, PLEKHA7, BCAN, LOC440181, CCDC40, GALM, NAXE, CYREN, FAM74A1, EIF2D, GCC1, PTPN21, SHMT1, ORC1, CCDC88B, RNASE4,
LOC100133315, SGCB, ATP1B2, MCM2, TP53I13, FSTL1, WWC2-AS2, CFAP45, LIMD1, KCNJ10, CHIT1, AKR7A3, LRIG3, OSBPL7, SNAP23, CAD, FLOT2, NCAPD2, NSMCE1, CSF2RA, PARD6B, SLC37A4, ENKD1, TRIP13, FHL1,
ARMC3, RIBC1, MANF, FAXDC2, C2orf81, POLR2C, ABT1, TK1, MYO3A, DPF2, ABHD4, CPXM1, ECHDC2, GATM, SDF2L1, TRMT5, SAMD4A, ECI1, RNF130, KIF26B, SLC2A10, TRMT2B, AK7, MSRB1, MAK,
DLGAP1-AS2, QARS, PAX6, PDGFD, PEF1, CALHM2, ABCB4, RAB8A, EMP2, TLR3, CCDC28A, KIF1B, S1PR3, FAHD2A, TREM1, CYBA, SNX12, TMED4, PSEN1, CAT, MBTPS1, CENPF, ZNF394, GPT2, PCGF5,
SCIMP, H2AX, GINS1, IFNA16, SLC47A2, FNTA, ADAM17, LRRC1, DAD1, SUGT1P4-STRA6LP-CCDC180, DRC7, KCNJ13, CAPS, MPPED2, ABHD3, CYFIP1, CIMAP3, HSPB8, LPCAT3, ITGB4, CIMAP1B, ADAM15, BBS9, ZC2HC1C, CYP39A1,
UNK, DCDC1, ZHX2, CA5B, SORT1, JAM2, PGRMC2, PNP, SFXN2, TRAF3IP2, ZHX3, CDYL, LINC00305, C19orf38, CD81, COL2A1, EOMES, IRF9, CALCOCO2, LOXL4, AIRIM, CD44, SNX1, BORCS5, LIPG,
EFNA4, PRDX4, POLA1, NVL, RCC2, EMP3, ITFG2, HLA-F, POGLUT3, CAPSL, GAR1, YIF1A, CRLF3, DYNC2I2, TSPAN6, MAF1, TSPAN3, HMGN2P15, APOC2, MCM3, ERBB2, TPX2, PDPR, TIMP1, COL4A6,
DNAH9, GSTM2P1, CCDC102A, TBXAS1, CBL, PPIF, BTG3, STT3A, TEX26, PLEKHF1, MESD, SMO, PRKD1, ABHD16A, COMMD4, C2orf68, TPM4, STAG3, PABIR3, ARHGEF19, MIR9-2HG, DMRTB1, CHST14, BTN3A2, DOK1,
CA13, LBR, LOC649330, EPHB4, PRIM2, SERPINB6, CYP27B1, ZNF671, SNX8, XBP1, PHYHD1, MOCS1, SEPTIN2, TOB2P1, R3HCC1L, CTH, RAB21, FKBP9P1, ANTXR1, SLC9A4, TYMP, TNFRSF19, HNRNPM, GRSF1, MYL12A,
NBR1, ZDHHC4, USP5, FRMD4A, NRM, CWF19L2, RAB9A, CENPV, TMEM216, DECR1, CDAN1, RGP1, L3HYPDH, TMEM187, H1-1, AQP1, ING5, PIGG, SNF8, CLXN, PLIN3, IFIH1, EIF4E2, SIGLEC7, IL18,
SOAT1, H3-3A, HLA-E, DERL2, RPS6, DOCK2, HLA-G, CNNM2, PLXNB1, LRP2BP, PSENEN, SRSF6, GLCCI1, RCN1, RILPL2, LOC100270746, RBBP7, TTLL4, MLC1, PMP22, ACADVL, TOB1, GSTZ1, CLEC7A, ARSA,
CGAS, ZDHHC1, OR7E156P, ARSI, EIF4A3, GATAD1, DRC10, PDPN, EIF3G, LRIG1, CDC14B, SERPINH1, AQR, UBIAD1, MDK, RPN1, PAQR4, GRHPR, ASF1B, PEX12, FYB2, LMAN2L, ARID5A, TICAM2, MFAP1,
TCF3, C19orf48P, SUV39H1, GPC6, HAUS4, ANXA4, SLC2A8, MKNK1, AS3MT, CTDSP1, HMGCL, LYAR, THPO, ADAM9, ADGRG1, POPDC1, PBXIP1, UBE3B, TMEM35B, CBX2, MTG1, KRT10-AS1, NRF1, HSD17B14, HGF,
FBXO40, ZGRF1, TMEM87A, CTNNA1, HNRNPD, MCM4, WEE1, PGGT1B, MCM7, VAMP3, C1RL, PALLD, DORIP1, CYBRD1, MTARC1, ANGPTL1, NR2E1, AGTRAP, ARAP1, RFX2, EFHD1, HMGN2, SERTAD1, HEATR5A, HMCES,
LDLR, MOB1A, SLC31A1, YAP1, STON1, RIBC2, CIMIP2B, LOC100127886, SEMG1, CBY1, TGIF2, OR7E36P, RNF149, KDSR, ZNF260, MRPL9, ACOT9, TPD52L2, FAAH2, APOBEC3F, BUB3, CLNK, HADH, GTF2F2, AKIRIN2,
CDT1, ANKFN1, FAHD2B, PPFIA1, POLR2J, HTRA1, MX1, INHBB, HDAC3, CPSF4, CCNE2, PSMD5, MRPL16, TMEM67, TMEM131, LRRC46, SORD, SLC16A10, ACAA1, RPP25L, UBE2NL, MGARP, NFKB1, SWI5, ANXA6,
CRTC3, H2AZ2, HLA-DMA, VGLL4, C11orf16, NAPEPLD, PCGF6, WDR18, DCT, RSRP1, HSD17B2, CRTC2, C3orf36, PMF1, PLXNB2, DNAI3, GAB1, MXRA8, COX14, JPT2, ZNF717, CASP7, XRRA1, H1-2, FPGS,
ATPAF1, DDX39A, SOX9-AS1, KBTBD12, FAT1, CLCN2, DNAH11, NELFCD, PRSS33, TPGS2, TMED7, TMED10P1, TRMT112, SMAD3, SNX17, HDAC8, KIF22, TRAM1, SDHD, LPIN3, CWF19L1, ODF2, GGCX, CSF1, CRYL1,
LAMB2, PLTP, ALG1L1P, CHD4, COL5A1, GNAI2, MRPL17, SLC16A9, TRIM25, SNRPC, ELP5, PPIE, FAM111B, CHST9, ALG8, PRR11, VASN, BANP, CBX8, MORC4, DMC1, NUDCD2, IFT43, FGFR4, CDC20,
HDLBP, MBD6, EFHC2, NDE1, TXNRD3, MARVELD1, CHAMP1, PTCD2, POLA2, DNPH1, FASN, NUDT7, MRPS17, FUBP3, DZIP1L, CKS2, DNPEP, KCTD15, SCAMP4, C1R, CIITA, GHRH, OR2A20P, SAMD4B, PITPNC1,
CLIC6, PAICS, ZNF207, SDC4, GSTP1, RNASET2, H6PD, DHODH, GSTK1, NOTCH2, MOV10, GLIDR, LARP4, GLA, BRAT1, PTTG1IP, TMEM123, PIGH, GPN2, PRAG1, PDCL3, HLA-H, ZFAND3, IFI30, DMAC2,
SPATA24, CENPL, WDFY2, LRRC3B, CSNK2A1, MID1IP1, ABCD4, ERH, B4GALT1, RBM7, ACP6, H2AC17, LOC442572, POFUT2, HMGN1, PARP9, RCC1L, RER1, CIMIP1, TTYH1, TPPP2, RAB36, PACRGL, LIPA, M6PR,
CXCL12, C19orf18, TCAIM, MAT2A, SCAND2P, MYDGF, PRDX1, COL4A5, NT5C, LAMP2, NUDT9P1, ARHGAP17, HLA-J, GLT8D1, ANKFY1, PLEKHG4B, PIGM, IL33, SOX2, PSMB6, GCDH, PSKH1, HROB, TMEM115, PLEKHH3,
NRARP, NOTCH3, CHAF1B, PTGER4P2-CDK2AP2P2, MTA3, ACTA2, COPZ1, VRK3, SOD3, CNIH4, HEG1, TRAIP, ADORA3, SNRPB, CRYAA, CREB5, TEAD2, COL11A1, KLF3, EPB41L4A-AS2, FBXO8, HEATR6, DRC3, LHX2, STAT3,
LOC729088, CENPH, CERS5, GCA, MAP3K20, H2AC7, SNX3, HAUS5, DPP7, DPP9, PRTFDC1, LRRC58, EXOSC8, HNRNPF, DNAAF6, AGA, H2AC11, TMEM80, SPAG8, ZNF691, PSMG2, NHERF1, RASSF10, RAD54L, SERTAD3,
LOC100131564, GCN1, DERL3, CCDC22, COX15, DLEU1, PTCD3, MAN2B1, NUP133, CLK2, TMEM132B, IGFLR1, NR1H2, ELP2, PHB2, SPEN-AS1, FRMD5, DDAH2, WDR62, SP1, EMX2OS, IQGAP2, EP400P1, RAN, EIF3F,
APOL2, KCNN3, ANGEL2, OR1C1, RFC5, DRG2, BMP2K, NKG7, TDP1, NEUROD4, FXYD6, RNF185, PKN3, PRPF31, HAUS8, VPS35, CDCA8, SIRPA, FBXO32, SPATS1, USP25, NFKB2, ZNF426, BCCIP, ARHGEF6,
UROD, APLP2, EIF2AK1, NUAK2, ACAA2, SPOUT1, SEC11A, LOC653653, ALG3, FUCA2, GPRC5B, ACTN4, DHX40, EFNB1, TCIM, IL17RC, PHF23, EZH2, OR2A1, TOR3A, CHTOP, SFT2D1, NOL7, AURKA, PLOD1,
UBE2I, CLIC1, ORMDL2, RNASEH2A, H3P6, EIF1, SLC6A10PB, CFAP300, TMED9, PRELID3B, EDARADD, BCKDHA, LGALS3, H2AZ1, CRIPT, CFAP126, NFATC3, CHCHD2P6, MRPL22, CKLF, H4C6, RFTN2, GPR39, SZT2, ARHGEF39,
PDIA3P1, CTSB, AFG3L1P, NFIA, STX8, FAM111A, EIF4EBP2, PPP1R35, LOC100129034, SLC16A12, CFAP298, DHRS4, PIK3C2A, CMTM6, APBB2, MLH1, H2AC6, SALL1, PPP1CC, CA14, ALDH6A1, SPEF1, SERP1, NSUN7, HEPH,
ADPGK, DTYMK, PTPMT1, SLC71A2, LOC729915, PMAIP1, TIMELESS, TREM2, MAPK1, RGS22, LRP10, ARNT, KHNYN, CEP41, RNF122, NUP153, WASF2, CNNM3, SP110, SGMS2, CDC34, SMC5, HNRNPR, CTPS2, PHLPP1,
IFNGR1, NFATC1, PABPN1, RP2, NCOA5, PRC1, PEA15, RAET1E, NOTCH2NLA, PLIN5, GGACT, H2AC20, GINS4, DHFR, IRF7, PTTG2, CLIC4, SFRP1, CARINH, DUSP16, MACROH2A1, HSD17B10, TTPA, SELENOK, SNRNP40,
VCAM1, H3C3, ZC3H12C, PHLDB3, ENKUR, NIPSNAP2, CCDC13, ANKHD1, KRTCAP2, OBSL1, MAP7D3, CDKN1B, IMPA2, TSC22D4, MED11, NMT1, ALDH7A1, PLK1, LIG1, GPS2, TMEM11, SELENOH, MTAP, TMEM237, SFTPB,
PRKCQ-AS1, SYPL1, ANXA5, MYCBP, UNC119B, GNL1, CYB5R5, ABHD1, PPP1R13L, DFFA, SHMT2, LOC100132356, ODC1, CABCOCO1, ABCC6, CDC73, CYP27A1, JUND, PTTG1, CD69, WDFY3-AS2, ELOVL1, KAT7, TMEM223, E2F1,
PRDM16-DT, TRABD2B, DVL3, SLC35D2, CXCL16, CFAP161, SEPHS1, H1-3, TPM2, LACTB2, CATSPER3, DENND2B, SART1, ZMPSTE24, BMP6, ARHGEF1, AUP1, PRPF38A, PRPF19, TACC3, PRPS1L1, KDELR1, CCDC8, VCL, SLC6A10P,
MBD2, PNRC2, CDC14A, CEP152, H2AC13, SMG9, H4C1, NHLH1, GINS2, DNAJA1, SUGCT, PRDM16, MRPS16, PDIA5, INTS14, LOC390282, TGFB1, STX10, WIPF1, SLX9, GSTM2, CALU, G3BP1, PAWR, CHEK2P2,
CCDC71L, POLD1, H4C13, WDFY4, OTULIN, LOC100049716, FBXO21, COMMD10, MORN1, LRRCC1, FGFBP2, DDX27, DCLRE1C, GMNN, UQCC3, FAM81B, PLD1, APOC1, DNAAF19, OSGEPL1, ACP1, MSRB3, ZNF295-AS1, NEMP1, CNBP,
SENP2, CHEK2, RHOC, ZNF20, CHRAC1, NKX3-1, SRI, CFAP77, GINM1, LAG3, TRAPPC6A, MICA, FMO5, KLHL20, SLC30A6, UHRF1, SPR, TRRAP, PRR13, ZNF511, SLC1A3, TMEM63A, METTL1, ZNF80, LOC400756,
NEDD4L, MRI1, EVC, NEK2, MTMR11, KDM3B, SCRIB, NAA50, CD164, MASP1, PPIH, HACL2, TMEM165, CLN5, SERPINF1, DIPK2A, KIF20A, SEPSECS, MDN1, SLC12A7, SLC15A4, GADD45B, TNFRSF10C, PDCD4-AS1, KNSTRN,
PCNA, PLPBP, AMT, SRP14, DNAAF5, POLR1C, H1-5, ENOSF1, PPARA, NCF1, SPTSSA, SYNRG, LOC341378, HM13, DMRTA2, SLC1A5, BTG2, CFAP299, WDR24, STYXL1, UBAC2, DENND1A, HKDC1, UBE2C, TKTL1,
CD58, CCNB2, ZNF337, EMG1, MRPS22, TRIM56, BCL2L12, POLR1H, GULP1, TMEM107, H1-4, LMNB2, PLAAT4, ATXN7, LYSET, CERS1, NECAP2, VKORC1, ATF3, IQCC, ZNF143, ZNF438, ALG1, OIP5, CBS,
MAT2B, TOP1MT, CPQ, PAIP2, GCFC2

Low expression (100):
RIC3 FGF14 KCNS1 RAB9B RGS6 C11orf87 WDR7 RELCH CYB5R2 AFAP1L2 ZNF503 TNK2 MADCAM1 EDIL3 RABEP1 MAP7D2 SRD5A3 GPR68 LGI2 BOK UNC80 USP31 TOMM40L SPTB TBX5
ARMCX5 MEG3 COL8A1 SNPH CPEB3 STXBP5 CCDC122 MYO5A OPCML GABBR2 CELF5 SEMA6B CCNL2 ADCY1 CDIPTOSP HSDL2-AS1 ADGRL3 TRH GRIN2D KBTBD8 N4BP3 HMGCLL1 GLS RFPL1S WNT4
ZNF215 NPW C10orf95 KIAA1549L DYNLT3 FLJ38379 SEC31B SNHG28 NDUFAF5 SOBP ECPAS PANK3 HTR5A UCHL5 SPMIP5 MST1 SYT4 LPA LOH12CR2 ZBTB26 ARHGDIG LOC728485 TRAPPC10 PPP3CA ZGLP1
LRTM2 SIPA1L3 LOC100288929 MDGA2 MUC3A ANKRD23 MMD ZNF354B AGTPBP1 FBXO45 SP6 KCNJ12 DCLK3 KCNC4 CELF6 RIMBP2 EHD3 KCNH2 TRAPPC14 FRMD3 SIM2 CALY CCNP GRIK3 CACNA1E

Gene set: VZ in caudal cingulate neocortex
